galactosylceramide metabolic process
Macaca mulatta, Gene Ontology annotations

The chemical reactions and pathways involving galactosylceramides, any compound formed by the replacement of the glycosidic hydroxyl group of a cyclic form of galactose by a ceramide group.

Identifier: GO:0006681
Synonyms: galactosylceramide metabolism
Parent terms: is a glycosylceramide metabolic process; is a galactolipid metabolic process
Child terms with annotated genes: galactosylceramide biosynthetic process (3); galactosylceramide catabolic process (1)
Aspect: biological process
Evidence codes: IEA electronic annotation

Genes annotated directly (1):
- GAL3ST1 (galactose-3-O-sulfotransferase 1): involved in, IEA

Further genes annotated to more specific terms (3):
- GALC (galactosylceramidase)
- FA2H (fatty acid 2-hydroxylase)
- UGT8 (UDP glycosyltransferase 8)
